Organism: Homo sapiens
Source: Probes & Drugs

Targets (11):
- FTL (ferritin light chain): biochemical pActivity 5.15
- ALDH1A1 (aldehyde dehydrogenase 1 family member A1): biochemical pActivity 4.8
- MAPT (microtubule associated protein tau): biochemical pActivity 4.85
- RORC (RAR related orphan receptor C): biochemical pActivity 5.88
- MEN1 (menin 1): biochemical pActivity 4.45
- RAB9A (RAB9A, member RAS oncogene family): biochemical pActivity 5.7
- NPC1 (NPC intracellular cholesterol transporter 1): biochemical pActivity 5.4
- CAPN2 (calpain 2): biochemical pActivity 4.98
- KMT2A (lysine methyltransferase 2A): biochemical pActivity 4.45
- SMN1 (survival of motor neuron 1, telomeric): biochemical pActivity 5.0
- HTT (huntingtin): biochemical pActivity 4.45

Compound: WAY-325462
